Cytochrome C oxidase-negative muscle fibers
Homo sapiens, Enrichr library DisGeNET

Set type: genes associated with a disease
Resource: https://www.disgenet.org

Genes (21):
FASTKD2, ETHE1, TYMP, POLG, MT-TN, COA8, COA5, SLC25A4, COA7, SCO1, COX20, POLG2, TWNK, MT-TS1, COX14, COX6B1, MTFMT, TACO1, PUS1, COX10, PET100
